Organism: Mus musculus
Source: Enrichr library Allen Brain Atlas
Set type: genes expressed above or below the brain average in a brain structure
Resource: http://www.brain-map.org/

Up-regulated or higher (301):
Pmch, Baiap2l1, Elf2, Magt1, Jag1, P2rx1, Aspn, Cd320, Itgb6, Cd8b1, Spats1, Adrb2, Cldnd2, Kcnj16, Phospho2, Dhrs7c, Crip1, Magea10, Pitx2, Art4, Exoc6, Pafah2, UGT1A4, Adad2, Abca9,
Insl5, Mrrf, Nudt1, Mylk, Frg1, Icos, Cd200r1, Sp1, Rpa3, Slc7a6, Sema4d, D2hgdh, P2rx3, Rnase4, Bpifa2, Retreg1, Fabp5, Lmbr1l, Fbln1, Hdc, Ythdf3, C6ORF211, Aldh1l2, Xirp2, Ttll3,
Pik3c2a, Gba1, Areg, Wfdc5, Azgp1, Cftr, C1qtnf3, Tlr6, Kif18a, Fam89b, Gtsf1, Gsta3, Qpct, Tbxas1, Sh3tc2, Rnase10, Shisa4, Ldoc1, Jpt2, Crp, Ints9, Vmo1, Slc15a2, Kif2c, Rab31,
Tent5a, Cwc15, Dera, Tes, Dnajc16, Rwdd2b, Asf1a, Fam151b, Pla2g10, Ddx39b, Hcrt, Mov10l1, Cldn6, Zbtb44, Zfp618, Tbx2, Isl2, Shq1, Ccnb3, Bhlha15, Tnrc6a, Nphp1, Dcxr, Eaf2, Rasl12,
Tac2, Nek2, Enox2, C11ORF52, Tmem125, Lrrc42, Myl6b, Nadsyn1, Ccnb1, Pan3, Dcbld1, Tmem219, Btn1a1, Slamf9, Il10ra, Sema3d, Shd, Sft2d2, Agmat, Rnf151, Mtfr1, Tmc2, Alppl2, Gfap, Dpagt1,
Amacr, Lamb2, Bcs1l, Slc6a3, Gcgr, Styxl1, Spon2, Rbbp9, Rabgap1l, Ankrd49, Scara5, Rab7b, Cbx5, Slc25a32, Pip, Icam4, Eml6, Syk, Casq1, Sncaip, Duox1, Cdh23, Dcaf17, Tfap2e, Ffar2,
Rpap2, Abhd4, Drd3, Ube3d, Wbp4, Il13ra2, Nat1, Gtf2a2, Cd74, Slc24a1, Otx1, Tnfrsf17, Lsamp, Scp2, Pcdhb3, Vash2, Trhr, Cyb5d2, Csrp1, Hsd3b2, Cdk20, Tmprss3, Igf2, Nrap, Lrrtm4,
Dusp19, Tmem168, Dppa4, Rbbp6, Msr1, Cmtm7, Or1q1, Adra2a, Cln3, Fezf1, C10ORF10, Luc7l, Stab1, Mrm2, Pdia2, Tmem100, Fcrl5, Sema3f, Akr1b10, Lap3, Unc119, Rfx4, Chaf1a, Arhgap45, Ano1,
Arf6, Macrod1, Amhr2, Slc3a1, P2ry10, Slc16a10, C6ORF15, Rhebl1, Mgp, Card11, Cmtm8, Sstr1, Aldh1l1, Tigd2, Nts, C1ORF53, Dnajc24, Ung, Adamts5, Adamts1, Or10v1, Eno4, Plpp2, Arl6, Guf1, Nfil3,
Adh7, Arg1, Eng, Rhod, Rrs1, Dcaf10, Arsk, Ggt1, Tor1b, Mos, Abca1, Cdc42ep2, Cd5, Armcx3, Galr1, Rbmx2, Zfp316, Gpr62, Lmo1, Chsy1, Adat2, Adcyap1, Hycc1, Iapp, C19ORF47,
Dclre1b, Cdk15, Ddah1, Ccs, Chst3, Efcab5, Ccdc93, Nanos1, DYNLT1, Tmub1, Krt14, Leng1, Tshr, Ighmbp2, Lrat, Jarid2, Rnase13, Cpvl, Pnck, Pdcd11, Alox5ap, Muc13, Rcbtb2, Ifrd2, Arhgap22,
Gpn3, Cwc25, C6ORF165, Snx20, Lair1, Lgals2, Cabyr, Nek5, Tmem53, Gtpbp10, Ccdc7a, Fbxl4, Smad2, Gast, Tiprl, Tasp1, Wee2, Vwa1, Itgb3bp, Itpripl1, KIAA0355, Bdkrb1, Igf2bp3, Peli2, Gabrp

Down-regulated or lower (300):
Aass, Abcg8, Abtb1, Acp1, Adgrb1, Adgrg4, Adnp, Adrm1, Prg3, Akr7a5, Ambp, Ankrd34a, Ankrd34c, Apobr, Arl11, Armc10, Aspm, Atg12, Atg5, Atp10a, ATP5J2-PTCD1, Atxn7l3b, B3galt1, B3gat3, Bbx,
Bin3, Bmal1, BOD1L1, Brsk2, Bsdc1, Bysl, C12ORF42, C12ORF60, C12ORF65, C14ORF80, C8ORF46, C9ORF116, Casp2, Catsper1, Cbx6, Ccdc138, Ccdc27, Ccdc90b, Ccdc97, Ccng2, Ccnj, Cd207, Cd72, Cdc16, Cdc25b,
Cep55, Cggbp1, Chm, Chst10, Cldn9, Clec11a, Clybl, Cnot8, Cog5, Col27a1, Col5a3, Commd4, Cox4i2, Cox6a1, Cpt1a, Crisp1, Cspp1, Ctnna2, Cyb5r4, CYP2C18, Dhx32, Dlg5, Dlgap5, Dnase1l1, Dnttip2,
Dph3, Drc10, Dtnbp1, Dusp4, E2f2, Ebf1, Eef1akmt2, Egr4, Ehd2, Eif1b, Eif2ak1, Endou, Etfb, Exoc5, Exoc8, Fam53c, Fbxl17, Fermt2, Fibcd1, Foxf2, Foxn2, Fzd2, Gabpa, Galc, Garin5a,
Gas2l1, Gas2l3, Gatad1, Gcc1, Gfod1, Gins2, Gmppb, Gnai3, Gnl3, Gns, Gon4l, Grb14, Greb1l, Grik4, Grip1, Gsc, Gucy1a2, Hacd1, Hao2, Helz, Hgs, Hipk3, Hnrnpf, Hsd17b14, Htatsf1,
Iah1, Ifne, Ift46, Igf2r, Il1rapl2, Ing2, Intu, Iqcb1, Itpr1, Jmjd1c, Katna1, Katnal2, Katnb1, Kcnab1, Kcp, Kdm5c, Kdm6a, Khsrp, KIAA0101, KIAA1377, KIAA1549L, Kif21b, Kif5c, Krt82, Laptm4b,
Lif, Lmnb2, LOC102288414, Ltc4s, Ly6g5c, Map2k2, Mars2, Med10, Med21, Meig1, Metap1, Mfsd12, Mgat5b, Mlf1, Mnt, Mrpl40, Mtmr3, Mtpap, Mxd1, Myh9, Mylpf, Myo9b, Myot, Ncbp2, Net1,
Nhs, Notch4, Nprl3, Npvf, Nsd3, Ntaq1, Ntrk3, Nup153, Nus1, Or51i2, Osbpl1a, Otog, Pacsin3, Pak1ip1, Pask, Pcgf3, Pdap1, Pdx1, Pex11b, Pfdn4, Pias3, Pigh, Pik3cb, Pkd2l2, Ppdpf,
Ppp1r2, Prkx, Prph2, Prpsap1, Psma5, Psmb6, Psmd12, Ptk7, Pus7l, Qtgal, Qtrt1, Rab7, Ralgapb, Rasa2, Rbbp4, Rcl1, Rfxank, Rhobtb2, Rnf19b, Rnf20, Rnf222, Rnf7, Rpp25, Rrp15, Rwdd3,
Scarb1, Scn10a, Sema3g, Serac1, Setdb1, Sgo2a, Sin3a, Sirt4, Slc25a44, Slc35d1, Slc35f3, Slc38a12, Slc5a1, SLCO6A1, Slitrk4, Smtnl2, Smurf2, Snn, Snx19, Socs3, Sowahb, Sox5, Spen, Srsf11, Ss18,
Suox, Szt2, Taf11, Tapt1, Tarm1, Tas2r138, Tbk1, Tbl1x, Terf2, Tesk1, Tet2, Tk2, Tlk2, Tm4sf20, Tmbim4, Tmc1, Tmem178, Tmem209, Tmem74, Tnrc18, Tollip, Tor2a, Tppp2, Trmt112, Trmt61a,
Tsen34, Tsga10, Tspyl5, Tubgcp4, Tulp3, Tysnd1, Ube2u, Umodl1, Urm1, Vma12, Vps25, Vps36, Wdr12, Wdr33, Xrra1, Zcchc3, Zdhhc21, Zfp2, Zfp277, Zfp341, Zfp652, Zfp667, ZNF180, ZNF519, Znhit2

Gene set: superficial stratum of PHyB-I
